HP_UPPER_LIMB_HYPERREFLEXIA
Homo sapiens, MSigDB 2026.2.Hs, Human Phenotype Ontology

Upper limb hyperreflexia. Increased intensity of the a reflex in the arm. []

Exact source: HP:0007350

Members (31):
ALDH18A1, ANO10, INPP4A, SPTLC2, FTL, TNR, FDXR, SDHA, SDHD, TMEM63C, SPG7, WASHC5, SDHAF1, ERLIN2, SPG11, REEP1, KIF5A, CYP2U1, RTN2, COX18, UBAP1, KPNA3, NOTCH3, SPAST, ABCC9,
COQ4, ATP13A2, CAPN1, VPS37A, SDHB, HSPD1
